# cellular response to stress

Organism: Rattus norvegicus
Source: Gene Ontology annotations
Aspect: biological process
Further genes annotated only to more specific terms: 1762
Evidence codes: IEA electronic annotation; ISO sequence orthology

Any process that results in a change in state or activity of a cell (in terms of movement, secretion, enzyme production, gene expression, etc.) as a result of a stimulus indicating the organism is under stress. The stress is usually, but not necessarily, exogenous (e.g. temperature, humidity, ionizing radiation).

Genes annotated directly: involved in, IEA (15):
Stub1 Xiap Nfe2l1 Bax Bid Nfe2l2 Derl2 Atp7a Trpa1 Derl1 Kat5 Park7 Map2k4 LOC120094610 Derl3

Genes annotated directly: acts upstream of or within, ISO (11):
Blvrb, Bpgm, Elp6, Grm2, Grm3, Npas4, Rest, Slc39a13, Slc7a11, Tp53, Umod

Genes annotated directly: involved in, ISO (6):
- Trim32 (tripartite motif-containing 32)
- Atg7 (autophagy related 7)
- Chek2 (checkpoint kinase 2)
- Atm (ATM serine/threonine kinase)
- Oma1 (OMA1 zinc metallopeptidase)
- Ulk1 (unc-51 like autophagy activating kinase 1)

Genes annotated directly: involved in, IEA; ISO (4):
- Prkaa1 (protein kinase AMP-activated catalytic subunit alpha 1)
- Sqstm1 (sequestosome 1)
- Mettl1 (methyltransferase 1, tRNA methylguanosine)
- Dele1 (DAP3 binding cell death enhancer 1)

Identifier: GO:0033554
Parent terms: is a response to stress; is a cellular response to stimulus
Child terms with annotated genes: DNA damage response (752); cellular response to starvation (220); regulation of mRNA stability involved in response to stress (1); stress-activated protein kinase signaling cascade (22); neuron projection regeneration (47); cellular response to heat (65); response to endoplasmic reticulum stress (254); cellular response to immobilization stress (1); cellular response to topologically incorrect protein (97); DNA protection (5); cellular response to water deprivation (3); regulation of translation in response to stress (18); cellular response to caloric restriction (1); cellular response to chemical stress (381); cellular response to cold (19); cellular detoxification of nitrogen compound (7); cellular response to anoxia (5); cellular response to hypoxia (227); cellular response to fluid shear stress (25); cellular response to sterol depletion (13); cellular senescence (77); cellular stress response to acid chemical (4); response to mitochondrial depolarisation (7); integrated stress response signaling (18); GDF15-GFRAL signaling pathway (3); stress-induced mitochondrial fusion (2)
